Gene set: hdac3
Organism: Homo sapiens
Source: Harmonizome dataset GeneRIF Biological Term Annotations
Set type: biological term
Association: gene-biological term associations from literature-supported statements describing functions of genes
Measurement: association by literature curation
histone deacetylase 3. Histones play a critical role in transcriptional regulation, cell cycle progression, and developmental events. Histone acetylation/deacetylation alters chromosome structure and affects transcription factor access to DNA. The protein encoded by this gene belongs to the histone deacetylase/acuc/apha family. It has histone deacetylase activity and represses transcription when tethered to a promoter. It may participate in the regulation of transcription through its binding with the zinc-finger transcription factor YY1. This protein can also down-regulate p53 function and thus modulate cell growth and apoptosis. This gene is regarded as a potential tumor suppressor gene. [provided by RefSeq, Jul 2008] (NCBI Entrez Gene Database, 8841)

Genes (63):
- MIR15A (microRNA 15a)
- KLF4 (KLF transcription factor 4)
- HDAC4 (histone deacetylase 4)
- NCOR2 (nuclear receptor corepressor 2)
- LGALS9 (galectin 9)
- MIR326 (microRNA 326)
- YY1 (YY1 transcription factor)
- FOXO6 (forkhead box O6)
- TBX5 (T-box transcription factor 5)
- CSK (C-terminal Src kinase)
- KAT5 (lysine acetyltransferase 5)
- RUNX2 (RUNX family transcription factor 2)
- IRF3 (interferon regulatory factor 3)
- MIR16-1 (microRNA 16-1)
- KLF6 (KLF transcription factor 6)
- HDAC3 (histone deacetylase 3)
- ESR1 (estrogen receptor 1)
- CDH1 (cadherin 1)
- HDAC1 (histone deacetylase 1)
- KAT2B (lysine acetyltransferase 2B)
- PPARG (peroxisome proliferator activated receptor gamma)
- TP53 (tumor protein p53)
- EZH2 (enhancer of zeste 2 polycomb repressive complex 2 subunit)
- NFKBIA (NFKB inhibitor alpha)
- AURKB (aurora kinase B)
- CREBBP (CREB binding lysine acetyltransferase)
- MYCN (MYCN proto-oncogene, bHLH transcription factor)
- SREBF2 (sterol regulatory element binding transcription factor 2)
- STAT3 (signal transducer and activator of transcription 3)
- MSH4 (mutS homolog 4)
- XBP1 (X-box binding protein 1)
- RELA (RELA proto-oncogene, NF-kB subunit)
- EP300 (EP300 lysine acetyltransferase)
- VCAM1 (vascular cell adhesion molecule 1)
- NUDC (nuclear distribution C, dynein complex regulator)
- CDKN2A (cyclin dependent kinase inhibitor 2A)
- NFKB1 (nuclear factor kappa B subunit 1)
- JUN (Jun proto-oncogene, AP-1 transcription factor subunit)
- MIR29A (microRNA 29a)
- SREBF1 (sterol regulatory element binding transcription factor 1)
- HDAC2 (histone deacetylase 2)
- MYC (MYC proto-oncogene, bHLH transcription factor)
- IFNA1 (interferon alpha 1)
- CCL2 (C-C motif chemokine ligand 2)
- CCNA2 (cyclin A2)
- MEF2D (myocyte enhancer factor 2D)
- SKP2 (S-phase kinase associated protein 2)
- HDAC5 (histone deacetylase 5)
- TGFB2 (transforming growth factor beta 2)
- NCOR1 (nuclear receptor corepressor 1)
- IBSP (integrin binding sialoprotein)
- CREB3 (cAMP responsive element binding protein 3)
- IL16 (interleukin 16)
- JDP2 (Jun dimerization protein 2)
- IFNL3 (interferon lambda 3)
- PTPA (protein phosphatase 2 phosphatase activator)
- SKI (SKI proto-oncogene)
- TLR9 (toll like receptor 9)
- GRHL1 (grainyhead like transcription factor 1)
- WNT1 (Wnt family member 1)
- RARA (retinoic acid receptor alpha)
- RUNX1 (RUNX family transcription factor 1)
- CCAR2 (cell cycle and apoptosis regulator 2)
